Disease: Heart valve disease
Species: Homo sapiens
Database: DisGeNET, curated associations
UMLS: C0018824
Class: Disease or Syndrome

Associated genes (26):
- HTR2B (5-hydroxytryptamine receptor 2B): score 0.50; CTD; 4 papers
- FGFR1 (fibroblast growth factor receptor 1): score 0.31; CTD; 1 papers
- IL1B (interleukin 1 beta): score 0.31; CTD; 1 papers
- BGLAP (bone gamma-carboxyglutamate protein): score 0.30; CTD; 1 papers
- C6 (complement C6): score 0.30; CTD; 1 papers
- CASP3 (caspase 3): score 0.30; CTD; 1 papers
- COL1A1 (collagen type I alpha 1 chain): score 0.30; CTD; 1 papers
- COL1A2 (collagen type I alpha 2 chain): score 0.30; CTD; 1 papers
- FCGR1A (Fc gamma receptor Ia): score 0.30; CTD; 1 papers
- IL18 (interleukin 18): score 0.30; CTD; 1 papers
- ITGB2 (integrin subunit beta 2): score 0.30; CTD; 1 papers
- JAK2 (Janus kinase 2): score 0.30; CTD; 1 papers
- LCN2 (lipocalin 2): score 0.30; CTD; 1 papers
- LSP1 (lymphocyte specific protein 1): score 0.30; CTD; 1 papers
- NOTCH1 (notch receptor 1): score 0.30; CTD; 1 papers
- PTPN6 (protein tyrosine phosphatase non-receptor type 6): score 0.30; CTD; 1 papers
- CCL2 (C-C motif chemokine ligand 2): score 0.30; CTD; 1 papers
- SPN (sialophorin): score 0.30; CTD; 1 papers
- SPP1 (secreted phosphoprotein 1): score 0.30; CTD; 1 papers
- TIMP1 (TIMP metallopeptidase inhibitor 1): score 0.30; CTD; 1 papers
- LY86 (lymphocyte antigen 86): score 0.30; CTD; 1 papers
- ADAMTSL2 (ADAMTS like 2): score 0.30; CTD; 1 papers
- PCDHA9 (protocadherin alpha 9): score 0.30; CTD; 1 papers
- RIPK3 (receptor interacting serine/threonine kinase 3): score 0.30; CTD; 1 papers
- PYCARD (PYD and CARD domain containing): score 0.30; CTD; 1 papers
- COL18A1 (collagen type XVIII alpha 1 chain): score 0.30; CTD; 1 papers
